Craniometaphyseal dysplasia ORPHA:1522
Homo sapiens, Enrichr library Orphanet Augmented 2021

Set type: genes associated with a disease
Resource: http://www.orphadata.org/

Genes (102):
- ABCA8 (ATP binding cassette subfamily A member 8)
- ABI3BP (ABI family member 3 binding protein)
- ADAMTS1 (ADAM metallopeptidase with thrombospondin type 1 motif 1)
- ADAMTSL1 (ADAMTS like 1)
- ADGRL4 (adhesion G protein-coupled receptor L4)
- ANGPTL2 (angiopoietin like 2)
- ANK2 (ankyrin 2)
- ANKH (ANKH inorganic pyrophosphate transport regulator)
- ANTXR1 (ANTXR cell adhesion molecule 1)
- AQP1 (aquaporin 1 (Colton blood group))
- BGN (biglycan)
- C1QTNF1 (C1q and TNF related 1)
- C1QTNF5 (C1q and TNF related 5)
- C1R (complement C1r)
- C1S (complement C1s)
- CACNA2D1 (calcium voltage-gated channel auxiliary subunit alpha2delta 1)
- CALD1 (caldesmon 1)
- CCDC80 (coiled-coil domain containing 80)
- CDH11 (cadherin 11)
- COL12A1 (collagen type XII alpha 1 chain)
- COL14A1 (collagen type XIV alpha 1 chain)
- COL16A1 (collagen type XVI alpha 1 chain)
- COL1A2 (collagen type I alpha 2 chain)
- COL3A1 (collagen type III alpha 1 chain)
- COL4A1 (collagen type IV alpha 1 chain)
- COL4A2 (collagen type IV alpha 2 chain)
- COL5A1 (collagen type V alpha 1 chain)
- COL5A2 (collagen type V alpha 2 chain)
- COL6A1 (collagen type VI alpha 1 chain)
- CPE (carboxypeptidase E)
- CRYAB (crystallin alpha B)
- DAAM2 (dishevelled associated activator of morphogenesis 2)
- DCN (decorin)
- DDR2 (discoidin domain receptor tyrosine kinase 2)
- DKK3 (dickkopf Wnt signaling pathway inhibitor 3)
- DPYSL3 (dihydropyrimidinase like 3)
- DST (dystonin)
- ECM2 (extracellular matrix protein 2)
- EDIL3 (EGF like and discoidin domains 3)
- EDNRA (endothelin receptor type A)
- EFEMP1 (EGF-like fibulin extracellular matrix protein 1)
- FAM13C (family with sequence similarity 13 member C)
- FAP (fibroblast activation protein alpha)
- FAT4 (FAT atypical cadherin 4)
- FBN1 (fibrillin 1)
- FBXL7 (F-box and leucine rich repeat protein 7)
- FGF1 (fibroblast growth factor 1)
- FIBIN (fin bud initiation factor homolog)
- FLRT2 (fibronectin leucine rich transmembrane protein 2)
- FN1 (fibronectin 1)
- FSTL1 (follistatin like 1)
- GALNT15 (polypeptide N-acetylgalactosaminyltransferase 15)
- GJA1 (gap junction protein alpha 1)
- GUCY1A2 (guanylate cyclase 1 soluble subunit alpha 2)
- HSPB6 (heat shock protein family B (small) member 6)
- HTRA1 (HtrA serine peptidase 1)
- ISLR (immunoglobulin superfamily containing leucine rich repeat)
- JCAD (junctional cadherin 5 associated)
- KIAA1755 (KIAA1755)
- LAMA2 (laminin subunit alpha 2)
- LAMA4 (laminin subunit alpha 4)
- LDB2 (LIM domain binding 2)
- LHFPL6 (LHFPL tetraspan subfamily member 6)
- LMOD1 (leiomodin 1)
- LUM (lumican)
- MMP2 (matrix metallopeptidase 2)
- NAV1 (neuron navigator 1)
- NFASC (neurofascin)
- NTM (neurotrimin)
- NUAK1 (NUAK family kinase 1)
- PALLD (palladin, cytoskeletal associated protein)
- PAMR1 (peptidase domain containing associated with muscle regeneration 1)
- PCDH18 (protocadherin 18)
- PDGFRA (platelet derived growth factor receptor alpha)
- PDGFRB (platelet derived growth factor receptor beta)
- PHLDB1 (pleckstrin homology like domain family B member 1)
- PLPP3 (phospholipid phosphatase 3)
- PLSCR4 (phospholipid scramblase 4)
- POSTN (periostin)
- PPP1R3C (protein phosphatase 1 regulatory subunit 3C)
- PRKG1 (protein kinase cGMP-dependent 1)
- PRRX1 (paired related homeobox 1)
- PTPRM (protein tyrosine phosphatase receptor type M)
- RBMS3 (RNA binding motif single stranded interacting protein 3)
- RCAN2 (regulator of calcineurin 2)
- RGS5 (regulator of G protein signaling 5)
- RUNX1T1 (RUNX1 partner transcriptional co-repressor 1)
- SEMA6D (semaphorin 6D)
- SGCD (sarcoglycan delta)
- SH3PXD2A (SH3 and PX domains 2A)
- SLIT3 (slit guidance ligand 3)
- SPARCL1 (SPARC like 1)
- SPOCK1 (SPARC (osteonectin), cwcv and kazal like domains proteoglycan 1)
- SULF1 (sulfatase 1)
- SVEP1 (sushi, von Willebrand factor type A, EGF and pentraxin domain containing 1)
- SYNPO (synaptopodin)
- TEK (TEK receptor tyrosine kinase)
- THBS2 (thrombospondin 2)
- THY1 (Thy-1 cell surface antigen)
- TIMP3 (TIMP metallopeptidase inhibitor 3)
- TMEM47 (transmembrane protein 47)
- TNS2 (tensin 2)
